tissue regeneration
Canis lupus familiaris, Gene Ontology annotations

The regrowth of lost or destroyed tissues.

Identifier: GO:0042246
Parent terms: is a regeneration; is a developmental growth; is a animal gross anatomical part developmental process
Child terms with annotated genes: skeletal muscle tissue regeneration (12); cardiac muscle tissue regeneration (3); neural tissue regeneration (1); bone regeneration (1)
Aspect: biological process
Evidence codes: IEA electronic annotation

Genes annotated directly: involved in, IEA (6):
APOA5 APOD GAP43 MUSTN1 NINJ1 NINJ2

Further genes annotated to more specific terms (17):
FZD9 GATA4 AKIRIN1 MYMX HDGFL2 TMEM182 YAP1 VPS54 CD9 PTGFRN MSTN SELENON CFLAR ANXA1 A0A8I3Q4R3 ERBB4 MYOD1
